Set: Increased Epididymal Fat Pad Weight MP:0009288
Species: Mus musculus
Database: Enrichr library MGI Mammalian Phenotype Level 4 2024
Set type: genes associated with a phenotype
Resource: http://www.informatics.jax.org/

Genes (28):
Acer1, Agtrap, Ank2, Atp5if1, Brd2, Cspg4, Cyp4x1, Esr1, Fabp2, Gpr61, Hdc, Htr2c, Kdm3a, Kmt2b, Mapk8, Ncor2, Npffr2, Npy1r, Npy6r, Osmr, Pik3c2g, Prmt7, Serpina12, SERPINA3, Tbc1d4,
Thra, Tlr5, Wdr13
